LINC02662
Homo sapiens, Enrichr library lncHUB lncRNA Co-Expression

Set type: genes whose expression correlates most with the named gene across public RNA-seq samples
Resource: https://amp.pharm.mssm.edu/lnchub/

Genes (100):
SLC35G4, SNRPA, CATSPER4, MKRN3, TIPIN, STON2, GOLGA6D, EPX, VPREB1, NUTF2, LENG1, C1QTNF4, CHTF18, MN1, ZCCHC13, UQCC3, OR9Q1, S100A2, CCDC188, NRDE2, PPIAL4G, MPO, TSPAN16, DEPDC4, WDR54,
PRG2, FAM221B, LPAR4, OR5W2, ZNRD2, ANAPC15, ZNF593, DEFB103A, TAAR5, RAD9A, OR2B3, TEX54, TMEM225, TSPOAP1, GOLGA6B, SLC17A9, LAT2, NFILZ, GRK2, SLC35G3, NRBF2, CCDC28A-AS1, LRTOMT, BRMS1, SLC35G5,
SPEM3, SIPA1, CSF3R, ZSCAN5A, CCT8L2, HRAS, DEFB103B, C20orf173, YIF1B, PTX4, DEFB118, TEDC1, GOLGA6C, SLC36A3, GOLGA8F, PSMC1, ZNF341, BOLA2-SMG1P6, CIMIP2A, DEFB107A, POLE, DKKL1, VSTM1, KIT, PUSL1,
PRAM1, S100Z, DEFB107B, OR4C5, OR4K2, CST8, CFAP251, HSPBP1, PPP1R14B, DEFB105A, PTGER4, MS4A13, TEX51, BAHCC1, DEFB106A, BTLA, DAOA, CYLC2, ZNHIT2, AGTRAP, SUN5, EIF5A, CD33, PROP1, SPATA3
